Organism: Homo sapiens
Source: Harmonizome dataset GeneRIF Biological Term Annotations
Set type: biological term
Association: gene-biological term associations from literature-supported statements describing functions of genes
Measurement: association by literature curation

Genes (7):
IL1B, IL1RN, PIK3C2A, PIK3C2B, PIK3CA, PTEN, TRIM27

Set: pi3ks
